Organism: Homo sapiens
Source: DisGeNET, all sources
Class: Finding

Score 0.3 or more (56):
- CYBA (cytochrome b-245 alpha chain)
- TRIM37 (tripartite motif containing 37)
- PEPD (peptidase D)
- TGFB1 (transforming growth factor beta 1)
- ADAMTSL2 (ADAMTS like 2)
- SLC29A3 (solute carrier family 29 member 3)
- A1BG (alpha-1-B glycoprotein)
- AHR (aryl hydrocarbon receptor)
- ALB (albumin)
- ALDH1B1 (aldehyde dehydrogenase 1 family member B1)
- CAMK2A (calcium/calmodulin dependent protein kinase II alpha)
- CRYGD (crystallin gamma D)
- MAPK14 (mitogen-activated protein kinase 14)
- CYP1A1 (cytochrome P450 family 1 subfamily A member 1)
- CYP1A2 (cytochrome P450 family 1 subfamily A member 2)
- CYP1B1 (cytochrome P450 family 1 subfamily B member 1)
- ADAM3A (ADAM metallopeptidase domain 3A (pseudogene))
- DSCAM (DS cell adhesion molecule)
- FGF12 (fibroblast growth factor 12)
- NR5A2 (nuclear receptor subfamily 5 group A member 2)
- HDC (histidine decarboxylase)
- HMGCS2 (3-hydroxy-3-methylglutaryl-CoA synthase 2)
- IGKC (immunoglobulin kappa constant)
- LEP (leptin)
- LEPR (leptin receptor)
- MYO1B (myosin IB)
- NFE2L2 (NFE2 like bZIP transcription factor 2)
- NOS2 (nitric oxide synthase 2)
- NOS3 (nitric oxide synthase 3)
- PPARA (peroxisome proliferator activated receptor alpha)
- RELA (RELA proto-oncogene, NF-kB subunit)
- HNF1A (HNF1 homeobox A)
- NR1H2 (nuclear receptor subfamily 1 group H member 2)
- KLF11 (KLF transcription factor 11)
- COPS3 (COP9 signalosome subunit 3)
- ABCC3 (ATP binding cassette subfamily C member 3)
- NR1I2 (nuclear receptor subfamily 1 group I member 2)
- ATG5 (autophagy related 5)
- KEAP1 (kelch like ECH associated protein 1)
- NR1I3 (nuclear receptor subfamily 1 group I member 3)
- NR1H4 (nuclear receptor subfamily 1 group H member 4)
- ADAMTS5 (ADAM metallopeptidase with thrombospondin type 1 motif 5)
- AKR7A3 (aldo-keto reductase family 7 member A3)
- MLC1 (modulator of VRAC current 1)
- DAPK2 (death associated protein kinase 2)
- SESN2 (sestrin 2)
- CYGB (cytoglobin)
- GALNT13 (polypeptide N-acetylgalactosaminyltransferase 13)
- MBOAT2 (membrane bound glycerophospholipid O-acyltransferase 2)
- GPR155 (G protein-coupled receptor 155)
- SBSPON (somatomedin B and thrombospondin type 1 domain containing)
- PRSS35 (serine protease 35)
- CABCOCO1 (ciliary associated calcium binding coiled-coil 1)
- STAC3 (SH3 and cysteine rich domain 3)
- MIR192 (microRNA 192)
- ACOT1 (acyl-CoA thioesterase 1)

Score 0.1 to 0.3 (465):
KRT6C ABCA1 ACADL ACADM ACADVL ACAT1 ACOX1 ADA AGA AGL AKT2 ALDOB ANK1 XIAP APOA1 APOC2 APOE FAS FASLG ARSB ASAH1 ASL ASS1 ALDH7A1 ATP6V1B2
ATP6AP1 ATP7B ATRX AUH B2M BMP2 BRAF BTD CA2 SLC25A20 CALR CASP10 CASR CAV1 CBS CD19 CD27 CD28 SCARB2 CD40LG CD70 CDKN1C CFTR LYST ERCC8
CLCN7 ABCC2 COX6B1 COX8A COX10 CPOX CPT1A CPT2 CR2 CTLA4 CTNS CTNNB1 CTSK CYBB CD55 DAXX DGUOK DHFR DKC1 DLD DNASE1L3 EPB42 ERBB3 ERCC6 ETFA
ETFB ETFDH EWSR1 F5 FAH FBP1 GPC4 FGA FOS FUCA1 G6PC1 SLC37A4 GAA GALE GALNS GALT GATA2 GBA1 GCDH GPC3 GLB1 GNS GPC1 GPD1 GPR35
GUSB GUCY2D H3-3A HADHA HBA1 HBA2 HBB HBG1 HBG2 HEXA HFE HLA-DRB1 HMGCL HMOX1 HNF4A HPGD HSD17B4 IDS IDUA SP110 IGF2 IL1RN IL2RA IL2RB IL2RG
IL6 IL7R INPPL1 ITK JAK2 KCNH1 KCNJ11 KCNN4 KCNQ1 KRAS KRT6A KRT6B KRT16 KRT17 LBR LCAT LIG4 LIPA LIPE LMNA LRP5 LTBP3 SH2D1A LYZ MAN2B1
MARS1 MCM4 MECP2 MEFV MET MIF MPI MPL MPV17 MST1 MT-ATP6 MT-ND1 MT-ND2 MT-ND3 MT-ND4 MT-ND5 MT-ND6 MT-TE MT-TK MT-TL1 MT-TN MT-TS1 MT-TV MT-TW MMUT
MVK MYBPC3 MYD88 NAGA NAGLU NCF2 NCF4 NDUFA1 NDUFA6 NDUFB3 NDUFB9 NDUFB10 NDUFS1 NDUFS2 NDUFS3 NDUFV1 NDUFS4 NDUFS6 NDUFS8 NDUFV2 NEU1 NOTCH2 NPC1 NRAS PARN
PC PCCA PCCB PCK1 PDGFB PDGFRA PDGFRB PEX1 PEX6 PEX10 PEX12 PEX13 PEX14 ATP8B1 ABCB4 PHKA2 PHKB PHKG2 SERPINA1 PIK3C2A PKHD1 PLAGL1 PMM2 POLD1 POLG
PPARG PRF1 PRKCD PRKCSH PSAP PSMB4 PSMB8 PSMB9 PTPN11 PTPRC PEX19 ABCD3 PEX2 PEX5 PYGL RAB27A RAF1 RAG1 RAG2 RASA2 RHAG RIT1 RMRP RPL5 RRAS
SAA1 SC5D SCO1 SGSH SKIC2 SLC2A1 SLC4A1 SLC20A2 SLCO2A1 SLC22A5 SMPD1 SOS1 SOS2 SOX10 SPTA1 SPTB AKR1D1 SRP54 STX1A ABCC8 TALDO1 TCF4 TERC TERT TNFRSF1B
TUFM UCP2 UQCRB WT1 XRCC4 ZAP70 ALMS1 MOGS LZTR1 PEX3 AP3B1 TNFSF11 ABCB11 STX11 TNFRSF11A PEX11B DPM1 DPM2 AP3D1 SLC7A7 CLDN1 XPR1 PEX16 CYP7B1 EIF2AK3
SKIC3 LPIN2 IFT140 PLEKHM1 MFN2 GNE TSFM RASGRP1 SLC25A13 SLC25A15 CD96 TCIRG1 COG5 HYOU1 RNASEH2A AGPAT2 NPC2 KLF1 KCNQ1OT1 PLPBP MRPL3 SEC63 POLG2 USP18 VPS45
CLCA4 MRAS DOLK NLRP1 FASTKD2 VPS13A RPGRIP1L SF3B1 TNFRSF13B KAT6B AMACR NDUFAF3 IFT172 TINF2 SLC17A5 BSCL2 NPHP3 GNMT BBS9 OSTM1 NDUFAF4 ICOS SNX10 MRPS7 ABHD5
NDUFAF1 SBDS DCTN4 TACO1 GLRX5 TIMMDC1 DCDC2 LARS1 DYNC2LI1 PTRH2 MPC1 RTEL1 ADA2 NDUFB11 TET2 TMEM70 AGGF1 WRAP53 STEAP3 NOP10 SLC30A10 FOXRED1 SLC39A4 CHD7 NHP2
PEX26 TRMU IFT122 NGLY1 TMEM165 TMEM126B ALG1 BTNL2 INPP5E HYMAI PNPLA2 SCYL1 MYORG WDR35 CC2D2A HAMP NLRC4 SLC25A19 TRAPPC11 CIDEC XYLT1 DCLRE1C VPS33A DDRGK1 ALG8
NDUFAF5 GNPTAB CYBC1 EFL1 USB1 RHBDF2 ALG9 ALG13 DHDDS CTC1 NUBPL HSD3B7 JAM3 FERMT3 ITCH MAGT1 ANTXR1 VMA22 COA8 CDIN1 COX4I2 COX14 ALG2 LRRCC1 GFM1
TMEM67 ATPAF2 RFT1 NDUFAF2 COG7 G6PC3 PIGM PIGS FDX2 NLRP3 TNFRSF13C COX20 NDUFA11 DIS3L2 DNAJC21 HGSNAT A2ML1 LACC1 HJV NAGS MMAA GLIS3 UNC13D H19 NEK8
SLC13A5 CAVIN1 SUMF1 MMAB GPIHBP1 NDUFS7 NHLRC2 FAM111B DIPK1A BOLA3 NCF1 PET100 RNU4ATAC OCLN H19-ICR

Score below 0.1, mostly text-mined (2):
- EHHADH (enoyl-CoA hydratase and 3-hydroxyacyl CoA dehydrogenase)
- LTBR (lymphotoxin beta receptor)

Disease: Hepatomegaly
UMLS: C0019209
